Kinase: BRAF (B-Raf proto-oncogene, serine/threonine kinase)
Organism: Homo sapiens
Source: KEA3, PhosD.All library
Content: substrates predicted by PhosD

Predicted substrates (40):
MAPK1, MAPK6, TRIB1, LRRK2, RPS6KA4, MAPK3, EGFR, CDK5, VAV1, KSR2, MAP2K1, VRK2, RPS6KA1, RPS6KA2, MAPK14, TTK, RPS6KB2, PRKCA, ARAF, TRIB3, SGK1, PAK2, RAF1, WNK1, CDK2,
PLK3, PRKCZ, PRKACA, AKT1, MAP2K2, MAP3K4, KSR1, MAP3K1, PRKCI, CDC27, LIMK1, BRAF, PRKCE, MAP3K8, CDC16
